# LAMB1

Organism: Homo sapiens
Source: miEAA, miRTarBase mature

microRNAs (6):
hsa-miR-125a-5p, hsa-miR-500a-3p, hsa-miR-335-5p, hsa-miR-760, hsa-miR-16-5p, hsa-miR-193b-3p
